microRNA set: LBX2
Species: Homo sapiens
Database: miEAA, NPInter mature

microRNAs (4):
- hsa-miR-125a-3p
- hsa-miR-339-5p
- hsa-miR-125b-5p
- hsa-miR-877-3p
